# PMC8554124-DataSheet2.XLSX-23-TBX18 TBX18

Organism: Homo sapiens
Source: Enrichr library Rummagene transcription factors
Set type: gene sets mined from supplementary tables of open-access papers
Resource: https://rummagene.com/

Genes (327):
S100A10, YWHAE, SEL1L3, IGDCC3, AFAP1L1, TMEM132C, WNT8B, NHLRC1, ELF3, THUMPD3, S100A6, HAPLN3, CD70, ESAM, DLK1, VIM, UAP1L1, MN1, KCND1, PAX6, ACBD7, IMPDH1, KLHL4, PUDP, PHLDB2,
CPED1, NKX2-5, PQBP1, TCEAL7, SPP1, ADM, KCNC3, DENND2D, AXL, LOX, IGF2, SOBP, DYNLT3, MAGEA9, SPIDR, ECM1, RWDD2B, SH3BP4, LRP1B, PCDHGB7, SCG2, CRABP2, MORC4, ADGRG6, JUN,
LHX2, KCP, HAND1, CDH11, PYHIN1, SRRM4, OTX1, C7, NFE2L3, PITX1, COLEC12, DEFB115, TIMM17B, NR2F2, PTPRD, NELL2, MAGEA3, MAN1A1, PCDHGA10, CNTNAP2, ARHGAP24, GAP43, PCDHGC4, KCNJ3, CLCNKB,
COL5A2, IGFBP7, MAB21L1, MAB21L2, SIX3, CHSY3, ZNF471, COL3A1, ZNF597, WDR72, STAT1, ZNF136, TAFA5, PDGFA, TNIK, MAGEA6, ZNF124, SOX5, RIGI, CDKN1A, GRIPAP1, RNF145, MDGA2, PFKFB3, ACACA,
CRIP2, ITGA11, TXNRD2, NIPA1, VEGFD, FZD5, LRP10, FBN2, CHRDL1, WLS, HSPA2, FOXC1, HOXB2, TMC8, PLCB2, TYW3, NDRG4, BICD1, NEDD9, FZD4, TBX3, CYP1B1, STING1, B4GALT5, CRYZ,
PM20D2, NEBL, TBR1, PIMREG, DPYSL5, CRLF1, SCUBE1, VLDLR, HAS2, LRATD2, NIPAL3, SHTN1, ACOT1, DDX60, PAX8, MAGEA8, CLCNKA, SKA3, NPNT, ATP8B3, NEK9, PALLD, LRRTM1, PCDHGA3, GPC3,
LRFN5, PCDHGB5, IL7R, DSCAM, PROS1, LIX1, RIPOR2, DDR1, ISL1, KCNJ5, ANK1, HAPLN1, TARDBP, KIF19, WNT3, BST2, TGFB1, RENBP, IL2RB, ZEB2, MID1IP1, SCUBE3, MMP28, TFE3, DEPDC1,
RNASE1, RARRES2, BOC, TNS2, RLN2, DACH1, CDKN2B, BBS9, TPM1, SERPINE2, CSRP1, COL5A1, RPL39L, LYPD6B, EFNA5, SERPINF1, ATP1A2, ACOT2, OGDHL, MCTS2, TMEM200B, SVEP1, ANKRD7, PSMD5, FAM184A,
ANXA2, SYNJ2BP, MAGEA9B, TP53I11, ZNF561, UQCC1, CDKN2A, SAT1, EPHA4, TBX15, OTUD5, EFEMP2, CD93, FGFBP3, TWIST1, INSIG1, ZNF266, ZNF503, ZNF562, GATA4, LRRC61, ANXA2P2, DESI2, CCKBR, LMO2,
TBC1D15, WSCD1, HS6ST2, GREB1L, DMD, OLFM1, AGGF1, EMC10, ACVRL1, B3GNT2, MNDA, KLF6, PAQR6, FRZB, ANGPTL4, ARID5B, SLC35A2, NR3C1, RAX, SEMA3E, MAGEA4, PDGFRA, LRRC4B, ENC1, CALCRL,
RPS6KA3, SH2D3C, PTH2R, DRC11, BDNF, ST3GAL1, RIC1, HOXB6, CAPN6, S100A11, LINGO3, RGMA, TFAP2A, SPOCK1, GADD45B, LEF1, JCAD, TASOR2, CCDC125, COMMD7, EGFLAM, ZNF22, CDH6, SFN, PIM2,
CCR1, DKK1, TMSB15A, ALPK2, GLT1D1, PCDH15, EPHA7, ZNF521, MAGEA10, SDC2, PAMR1, LRRN3, PLVAP, LRIG3, PRSS8, CD82, DAG1, C5, MAGEA11, ANGPT2, PRICKLE1, COMT, DLX5, RLN1, FAR2,
KHDRBS3, AMPD3, GIPR, CITED2, ZNF670, TGFBI, ITGA9, LAMC3, FZD2, SOX17, GDF6, COL15A1, PCDH10, BAMBI, AJUBA, GASK1B, IFI44L, MAP2, HMGB3, ATF7, ETV4, RHOB, LGALS3BP, SGK1, FLRT3,
FGF2, ZFP57

Study: PMC8554124
